Compound: PD217137
Species: Homo sapiens
Database: Probes & Drugs

Targets (16):
- RORC (RAR related orphan receptor C): biochemical pActivity 5.95
- NFKB1 (nuclear factor kappa B subunit 1): biochemical pActivity 5.87
- KMT2A (lysine methyltransferase 2A): biochemical pActivity 6.2
- XBP1 (X-box binding protein 1): biochemical pActivity 6.04
- SMN1 (survival of motor neuron 1, telomeric): biochemical pActivity 7.5
- HPGD (15-hydroxyprostaglandin dehydrogenase): biochemical pActivity 4.35
- HSF1 (heat shock transcription factor 1): cellular pActivity 5.98
- NPC1 (NPC intracellular cholesterol transporter 1): biochemical pActivity 5.95
- NFKB2 (nuclear factor kappa B subunit 2): biochemical pActivity 5.87
- FBXO3 (F-box protein 3): biochemical pActivity 4.75
- TP53 (tumor protein p53): biochemical pActivity 4.95
- MITF (melanocyte inducing transcription factor): cellular pActivity 6.12
- MEN1 (menin 1): biochemical pActivity 6.2
- RAB9A (RAB9A, member RAS oncogene family): biochemical pActivity 6.05
- PHKA2 (phosphorylase kinase regulatory subunit alpha 2): biochemical pActivity 4.85
- RELA (RELA proto-oncogene, NF-kB subunit): biochemical pActivity 5.87
